Organism: Caenorhabditis elegans
Source: WormEnrichr library GO Biological Process AutoRIF
Set type: genes linked to the term through PubMed papers that mention both

Genes (15):
- atn-1 (Alpha-actinin, sarcomeric)
- ceh-28 (Homeobox protein ceh-28)
- cpna-1 (Copine family protein 1)
- dbn-1 (DreBriN 1/DreBriN-like (where Drebrin is from Developmentally REgulated BRaIN protein) family homolog)
- emr-1 (Emerin homolog 1)
- lem-2 (LEM protein 2)
- lev-11 (Levamisole resistant protein 11;Tropomyosin;Tropomyosin isoforms a/b/d/f;Tropomyosin isoforms c/e)
- lim-9 (LIM domain protein;LIM zinc-binding domain-containing protein;Protein espinas)
- mup-2 (Troponin T)
- myo-3 (Myosin-3)
- pat-10 (EF-hand domain-containing protein)
- pat-6 (Paralyzed arrest at two-fold protein 6)
- scpl-1 (CTD small phosphatase-like protein 1)
- unc-87 (Protein unc-87)
- unc-96 (CRE-UNC-96 protein)

Set: regulation of striated muscle contraction (GO:0006942)
